# kinetochore assembly

Organism: Bos taurus
Source: Gene Ontology annotations
Aspect: biological process
Evidence codes: IBA biological aspect of ancestor; IEA electronic annotation; ISS sequence or structural similarity

The aggregation, arrangement and bonding together of a set of components to form the kinetochore, a multisubunit complex that is located at the centromeric region of DNA and provides an attachment point for the spindle microtubules.

Genes annotated directly (2):
- SUGT1 (SGT1 homolog, MIS12 kinetochore complex assembly cochaperone): involved in, ISS; IEA
- MIS12 (MIS12 kinetochore complex component): involved in, IBA; IEA

Genes annotated directly: involved in, IBA (9):
- H3-5 (H3 histone, family 3C)
- LOC781224 (H3 histone, family 3A-like)
- H3-4 (H3.4 histone, cluster member)
- A0A3Q1M588
- CENPA (centromere protein A)
- A0A3Q1LMR9
- LOC613345 (H3 histone, family 3A-like)
- H3-3A (H3.3 histone A)
- H3-3D (H3.3 histone D)

Genes annotated directly: involved in, IEA (9):
CENPO, POGZ, CENPT, CENPE, CENPK, CENPW, CENPX, CENPC, CENPH

Further genes annotated to more specific terms (11):
- A0A3Q1NKE0
- CENPI (centromere protein I)
- CENPN (centromere protein N)
- CENPP (centromere protein P)
- HJURP (Holliday junction recognition protein)
- ITGB3BP (integrin subunit beta 3 binding protein)
- KNTC1 (kinetochore associated 1)
- LOC101906134 (centromere protein N)
- MIS18A (MIS18 kinetochore protein A)
- NASP (nuclear autoantigenic sperm protein)
- OIP5 (Opa interacting protein 5)

Identifier: GO:0051382
Parent terms: is a kinetochore organization; is a protein-containing complex assembly; is a membraneless organelle assembly
Child terms with annotated genes: CENP-A containing chromatin assembly (10); protein localization to kinetochore involved in kinetochore assembly (1)
